# glutamate:sodium symporter activity (GO:0015501)

Organism: Homo sapiens
Source: miEAA, GO Annotations indirect mature

microRNAs (92):
- hsa-miR-1237-3p
- hsa-miR-124-3p
- hsa-miR-1248
- hsa-miR-1255a
- hsa-miR-1255b-5p
- hsa-miR-1273h-5p
- hsa-miR-1324
- hsa-miR-149-3p
- hsa-miR-15a-3p
- hsa-miR-186-5p
- hsa-miR-1908-5p
- hsa-miR-1910-5p
- hsa-miR-200c-3p
- hsa-miR-204-5p
- hsa-miR-211-5p
- hsa-miR-2113
- hsa-miR-221-5p
- hsa-miR-24-3p
- hsa-miR-26b-5p
- hsa-miR-3064-5p
- hsa-miR-30a-3p
- hsa-miR-30b-3p
- hsa-miR-30c-1-3p
- hsa-miR-30c-2-3p
- hsa-miR-30d-3p
- hsa-miR-30e-3p
- hsa-miR-31-5p
- hsa-miR-3122
- hsa-miR-3176
- hsa-miR-3190-5p
- hsa-miR-335-5p
- hsa-miR-3689a-3p
- hsa-miR-3689b-3p
- hsa-miR-3689c
- hsa-miR-383-3p
- hsa-miR-3913-5p
- hsa-miR-3922-3p
- hsa-miR-4284
- hsa-miR-4287
- hsa-miR-4469
- hsa-miR-450a-1-3p
- hsa-miR-455-3p
- hsa-miR-4641
- hsa-miR-4659a-3p
- hsa-miR-4659b-3p
- hsa-miR-4660
- hsa-miR-4685-3p
- hsa-miR-4713-5p
- hsa-miR-4728-5p
- hsa-miR-4743-5p
- hsa-miR-4793-5p
- hsa-miR-497-3p
- hsa-miR-500a-5p
- hsa-miR-501-5p
- hsa-miR-5010-3p
- hsa-miR-548as-3p
- hsa-miR-5586-5p
- hsa-miR-564
- hsa-miR-604
- hsa-miR-629-3p
- hsa-miR-647
- hsa-miR-6501-3p
- hsa-miR-6504-5p
- hsa-miR-6512-3p
- hsa-miR-6513-5p
- hsa-miR-652-5p
- hsa-miR-663a
- hsa-miR-6720-5p
- hsa-miR-6736-3p
- hsa-miR-6744-5p
- hsa-miR-6762-3p
- hsa-miR-6776-3p
- hsa-miR-6779-5p
- hsa-miR-6780a-5p
- hsa-miR-6785-5p
- hsa-miR-6787-5p
- hsa-miR-6788-5p
- hsa-miR-6799-5p
- hsa-miR-6832-3p
- hsa-miR-6835-3p
- hsa-miR-6849-3p
- hsa-miR-6867-3p
- hsa-miR-6868-3p
- hsa-miR-6875-3p
- hsa-miR-6883-5p
- hsa-miR-7106-5p
- hsa-miR-7113-3p
- hsa-miR-758-3p
- hsa-miR-7977
- hsa-miR-8073
- hsa-miR-887-5p
- hsa-miR-96-5p
